Organism: Homo sapiens
Source: KEA3, PhosphoNetworks.rawKSI library
Content: substrates found on protein microarrays (PhosphoNetworks)

Substrates (127):
- PBX2 (PBX homeobox 2)
- PPIE (peptidylprolyl isomerase E)
- RAD51 (RAD51 recombinase)
- RBM17 (RNA binding motif protein 17)
- ANKS1A (ankyrin repeat and sterile alpha motif domain containing 1A)
- MATR3 (matrin 3)
- RXRG (retinoid X receptor gamma)
- POLR2D (RNA polymerase II subunit D)
- OLIG1 (oligodendrocyte transcription factor 1)
- ORC4 (origin recognition complex subunit 4)
- CSAG2 (CSAG family member 2)
- DSE (dermatan sulfate epimerase)
- PLCD4 (phospholipase C delta 4)
- CRY1 (cryptochrome circadian regulator 1)
- FOXP4 (forkhead box P4)
- ZHX1 (zinc fingers and homeoboxes 1)
- MAPK1 (mitogen-activated protein kinase 1)
- LIG1 (DNA ligase 1)
- KLHL25 (kelch like family member 25)
- POP7 (POP7 ribonuclease P/MRP subunit)
- PRKAR1A (protein kinase cAMP-dependent type I regulatory subunit alpha)
- MAPK12 (mitogen-activated protein kinase 12)
- ZBED1 (zinc finger BED-type containing 1)
- ZNF410 (zinc finger protein 410)
- RPA2 (replication protein A2)
- NFATC4 (nuclear factor of activated T cells 4)
- ZNF428 (zinc finger protein 428)
- MAGEB6 (MAGE family member B6)
- KHDC4 (KH domain containing 4, pre-mRNA splicing factor)
- FIP1L1 (factor interacting with PAPOLA and CPSF1)
- PPP1R13L (protein phosphatase 1 regulatory subunit 13 like)
- MED21 (mediator complex subunit 21)
- R3HDM2 (R3H domain containing 2)
- SRXN1 (sulfiredoxin 1)
- DNAJB2 (DnaJ heat shock protein family (Hsp40) member B2)
- MEIS2 (Meis homeobox 2)
- NUP133 (nucleoporin 133)
- MDFI (MyoD family inhibitor)
- SOX10 (SRY-box transcription factor 10)
- UHMK1 (U2AF homology motif kinase 1)
- RET (ret proto-oncogene)
- GPBP1L1 (GC-rich promoter binding protein 1 like 1)
- WT1 (WT1 transcription factor)
- CHGB (chromogranin B)
- BFAR (bifunctional apoptosis regulator)
- LUZP1 (leucine zipper protein 1)
- VAMP3 (vesicle associated membrane protein 3)
- OLIG3 (oligodendrocyte transcription factor 3)
- EIF4A2 (eukaryotic translation initiation factor 4A2)
- FOXN3 (forkhead box N3)
- GNA12 (G protein subunit alpha 12)
- PRKD2 (protein kinase D2)
- PRKACB (protein kinase cAMP-activated catalytic subunit beta)
- MBNL3 (muscleblind like splicing regulator 3)
- CAMKK1 (calcium/calmodulin dependent protein kinase kinase 1)
- COPS6 (COP9 signalosome subunit 6)
- ZBTB18 (zinc finger and BTB domain containing 18)
- NUP107 (nucleoporin 107)
- HMGN3 (high mobility group nucleosomal binding domain 3)
- ZSCAN20 (zinc finger and SCAN domain containing 20)
- SNAI1 (snail family transcriptional repressor 1)
- ZC3H7A (zinc finger CCCH-type containing 7A)
- TERF2IP (TERF2 interacting protein)
- MAPK8 (mitogen-activated protein kinase 8)
- SLC4A1AP (solute carrier family 4 member 1 adaptor protein)
- PHKG2 (phosphorylase kinase catalytic subunit gamma 2)
- TEAD1 (TEA domain transcription factor 1)
- THOC1 (THO complex subunit 1)
- CARHSP1 (calcium regulated heat stable protein 1)
- EIF4B (eukaryotic translation initiation factor 4B)
- SSBP3 (single stranded DNA binding protein 3)
- CTTN (cortactin)
- RELA (RELA proto-oncogene, NF-kB subunit)
- MDM4 (MDM4 regulator of p53)
- PHAX (phosphorylated adaptor for RNA export)
- SSX2 (SSX family member 2)
- CLK1 (CDC like kinase 1)
- ATF6 (activating transcription factor 6)
- ARID3A (AT-rich interaction domain 3A)
- DCP1A (decapping mRNA 1A)
- NOL7 (nucleolar protein 7)
- ADIPOR2 (adiponectin receptor 2)
- LRRFIP1 (LRR binding FLII interacting protein 1)
- CSRP3 (cysteine and glycine rich protein 3)
- CHEK2 (checkpoint kinase 2)
- ZNF25 (zinc finger protein 25)
- HIRIP3 (HIRA interacting protein 3)
- ZYX (zyxin)
- KHDRBS2 (KH RNA binding domain containing, signal transduction associated 2)
- MLX (MAX dimerization protein MLX)
- EZH1 (enhancer of zeste 1 polycomb repressive complex 2 subunit)
- CSNK1G2 (casein kinase 1 gamma 2)
- LZTFL1 (leucine zipper transcription factor like 1)
- TAF5L (TATA-box binding protein associated factor 5 like)
- PPP2R1B (protein phosphatase 2 scaffold subunit Abeta)
- NMI (N-myc and STAT interactor)
- WWP1 (WW domain containing E3 ubiquitin protein ligase 1)
- BMX (BMX non-receptor tyrosine kinase)
- ASF1B (anti-silencing function 1B histone chaperone)
- WDR45B (WD repeat domain 45B)
- XRCC4 (X-ray repair cross complementing 4)
- ZRANB2 (zinc finger RANBP2-type containing 2)
- ZDHHC11 (zDHHC palmitoyltransferase 11)
- VAMP4 (vesicle associated membrane protein 4)
- MAP4K5 (mitogen-activated protein kinase kinase kinase kinase 5)
- MYRF (myelin regulatory factor)
- SMYD5 (SMYD family member 5)
- EIF4H (eukaryotic translation initiation factor 4H)
- HCLS1 (hematopoietic cell-specific Lyn substrate 1)
- FGR (FGR proto-oncogene, Src family tyrosine kinase)
- NCBP2 (nuclear cap binding protein subunit 2)
- ASAP3 (ArfGAP with SH3 domain, ankyrin repeat and PH domain 3)
- KLHDC4 (kelch domain containing 4)
- PMS2P3 (PMS1 homolog 2, mismatch repair system component pseudogene 3)
- TBX20 (T-box transcription factor 20)
- NRIP2 (nuclear receptor interacting protein 2)
- RAP1A (RAP1A, member of RAS oncogene family)
- PAGE4 (PAGE family member 4)
- PSMA6 (proteasome 20S subunit alpha 6)
- ZFYVE1 (zinc finger FYVE-type containing 1)
- RIPK3 (receptor interacting serine/threonine kinase 3)
- STK16 (serine/threonine kinase 16)
- MRPL10 (mitochondrial ribosomal protein L10)
- ZNF597 (zinc finger protein 597)
- LAS1L (LAS1 like ribosome biogenesis factor)
- HES1 (hes family bHLH transcription factor 1)
- MAGEA12 (MAGE family member A12)

Kinase: FGFR4 (fibroblast growth factor receptor 4)
